Organism: Homo sapiens
Source: Enrichr library Reactome 2022
Set type: genes taking part in a curated pathway
Resource: https://reactome.org/download-data

Genes (13):
- CD247 (CD247 molecule)
- FCGR1A (Fc gamma receptor Ia)
- FCGR2A (Fc gamma receptor IIa)
- FGR (FGR proto-oncogene, Src family tyrosine kinase)
- FYN (FYN proto-oncogene, Src family tyrosine kinase)
- HCK (HCK proto-oncogene, Src family tyrosine kinase)
- IGLL5 (immunoglobulin lambda like polypeptide 5)
- LOC124905743 (low affinity immunoglobulin gamma Fc region receptor III-B)
- LYN (LYN proto-oncogene, Src family tyrosine kinase)
- SRC (SRC proto-oncogene, non-receptor tyrosine kinase)
- SYK (spleen associated tyrosine kinase)
- TARP (TCR gamma alternate reading frame protein)
- YES1 (YES proto-oncogene 1, Src family tyrosine kinase)

Gene set: FCGR Activation R-HSA-2029481
